type I site-specific deoxyribonuclease complex
Escherichia coli K-12, Gene Ontology annotations

A multisubunit complex composed of two copies of a restriction (R) subunit, two copies of a methylation (M) subunit, and one copy of a specificity (S) subunit. This complex recognizes specific short DNA sequences (through the S subunit), and binds to them. If the recognition site is hemimethylated, the complex acts as a methyltransferase which modifies the recognition site, using S-adenosylmethionine as the methyl donor. Only the M and S subunits are required for this reaction. If the complex binds to an unmethylated recognition site, then the complex translocates the DNA bidirectionally in an ATP-dependent manner. When the translocation is stalled by impact with another complex or unusual DNA structure, the enzyme functions as an endonuclease and cleavage of the DNA will occur, hundreds or thousands of base pairs away from the recognition site. These DNA restriction systems are used by bacteria to defend against phage and other foreign DNA that may enter a cell.

Identifier: GO:0019812
Synonyms: type I restriction enzyme complex
Parent terms: is a endodeoxyribonuclease complex; part of cytoplasm
Aspect: cellular component
Evidence codes: IBA biological aspect of ancestor; IPI physical interaction

Genes annotated directly (3):
- hsdM (type I restriction enzyme EcoKI methylase subunit): part of, IPI PMID:9033396
- hsdR (type I restriction enzyme EcoKI endonuclease subunit): part of, IPI PMID:9033396
- hsdS (type I restriction enzyme EcoKI specificity subunit): part of, IPI PMID:9033396; IBA
